# Abnormal Voluntary Movement MP:0003491

Organism: Mus musculus
Source: Enrichr library MGI Mammalian Phenotype Level 4 2024
Set type: genes associated with a phenotype
Resource: http://www.informatics.jax.org/

Genes (16):
Hipk2, Sfswap, Nhlh2, Csmd1, Nmnat2, Clcn1, Shank2, Camk2b, Rnf220, Gng8, Prnp, Hspd1, Arx, Fgf9, Scn8a, Atp8a2
